Phenotype: utilization of carbon source: decreased (lactic acid)
Species: Candida albicans SC5314
Database: Candida Genome Database phenotype annotations
Parent terms: is a utilization of carbon source: decreased

Genes whose perturbation gives this phenotype (1):
- JEN1 (Jen1p): null, homozygous diploid, classical genetics PMID:19968788
